Gene set: mkl1
Species: Homo sapiens
Database: Harmonizome dataset GeneRIF Biological Term Annotations
Description: megakaryoblastic leukemia (translocation) 1. The protein encoded by this gene interacts with the transcription factor myocardin, a key regulator of smooth muscle cell differentiation. The encoded protein is predominantly nuclear and may help transduce signals from the cytoskeleton to the nucleus. This gene is involved in a specific translocation event that creates a fusion of this gene and the RNA-binding motif protein-15 gene. This translocation has been associated with acute megakaryocytic leukemia. Alternative splicing results in multiple transcript variants. [provided by RefSeq, Sep 2013] (NCBI Entrez Gene Database, 57591)
Set type: biological term
Association: gene-biological term associations from literature-supported statements describing functions of genes
Measurement: association by literature curation

Genes (9):
MAPK3 MAPK1 MRTFA RBM15 RHOA COMT SRF TGFB1 EP300
